endoplasmic reticulum-Golgi intermediate compartment membrane (GO:0033116)
Homo sapiens, miEAA, GO Annotations indirect mature

microRNAs (1031):
hsa-miR-6799-5p, hsa-miR-4691-5p, hsa-miR-4645-3p, hsa-miR-4692, hsa-miR-4756-5p, hsa-miR-6722-3p, hsa-miR-107, hsa-miR-548az-3p, hsa-miR-4693-3p, hsa-miR-7-1-3p, hsa-miR-6804-5p, hsa-miR-7977, hsa-miR-4533, hsa-miR-485-3p, hsa-miR-4713-3p, hsa-miR-5000-5p, hsa-miR-508-5p, hsa-miR-6884-5p, hsa-miR-548d-3p, hsa-miR-222-3p, hsa-miR-150-5p, hsa-miR-3662, hsa-miR-548t-5p, hsa-miR-891a-3p, hsa-miR-892c-3p,
hsa-miR-6511b-5p, hsa-miR-4726-5p, hsa-miR-1227-3p, hsa-miR-3193, hsa-miR-548e-3p, hsa-let-7c-5p, hsa-miR-5590-5p, hsa-miR-323a-3p, hsa-miR-1271-5p, hsa-miR-4768-5p, hsa-miR-1296-5p, hsa-miR-4537, hsa-miR-6856-5p, hsa-miR-6831-5p, hsa-miR-6090, hsa-miR-4300, hsa-miR-8078, hsa-miR-6848-3p, hsa-miR-4715-3p, hsa-miR-5004-3p, hsa-miR-548k, hsa-miR-7-5p, hsa-miR-3160-3p, hsa-miR-4534, hsa-miR-432-5p,
hsa-miR-5590-3p, hsa-miR-181d-5p, hsa-miR-3605-5p, hsa-miR-4690-5p, hsa-miR-367-3p, hsa-miR-8067, hsa-miR-6835-5p, hsa-miR-3619-5p, hsa-miR-4653-5p, hsa-miR-497-5p, hsa-miR-375-3p, hsa-miR-423-3p, hsa-miR-6848-5p, hsa-miR-1245b-3p, hsa-miR-383-5p, hsa-miR-627-3p, hsa-miR-219a-1-3p, hsa-miR-4438, hsa-miR-451a, hsa-miR-548e-5p, hsa-miR-378a-3p, hsa-miR-211-5p, hsa-miR-34c-5p, hsa-miR-520h, hsa-miR-6499-3p,
hsa-miR-8485, hsa-miR-6739-5p, hsa-miR-92a-3p, hsa-miR-940, hsa-miR-6724-5p, hsa-miR-505-3p, hsa-miR-5701, hsa-miR-365a-5p, hsa-miR-656-3p, hsa-miR-3158-5p, hsa-miR-7112-3p, hsa-miR-4460, hsa-miR-4269, hsa-miR-26b-5p, hsa-miR-591, hsa-miR-495-3p, hsa-miR-5010-5p, hsa-miR-4756-3p, hsa-miR-324-3p, hsa-miR-6513-3p, hsa-miR-520g-3p, hsa-miR-4278, hsa-miR-6827-3p, hsa-miR-29b-3p, hsa-miR-4727-3p,
hsa-miR-3151-5p, hsa-miR-215-3p, hsa-miR-4740-3p, hsa-miR-4690-3p, hsa-miR-4301, hsa-miR-4685-5p, hsa-miR-6792-5p, hsa-miR-1290, hsa-miR-23b-3p, hsa-miR-4500, hsa-miR-6802-3p, hsa-miR-6782-5p, hsa-miR-4451, hsa-miR-450a-1-3p, hsa-miR-106a-3p, hsa-miR-3609, hsa-miR-526b-3p, hsa-miR-26a-5p, hsa-miR-3689d, hsa-miR-6756-5p, hsa-miR-3151-3p, hsa-miR-1910-5p, hsa-miR-548ad-3p, hsa-miR-4643, hsa-miR-1207-5p,
hsa-miR-1908-5p, hsa-miR-132-3p, hsa-miR-519c-3p, hsa-miR-519a-3p, hsa-miR-222-5p, hsa-miR-371b-5p, hsa-miR-520d-3p, hsa-miR-3942-3p, hsa-miR-34c-3p, hsa-miR-6783-5p, hsa-miR-6508-5p, hsa-miR-1915-3p, hsa-miR-1231, hsa-miR-4495, hsa-miR-4330, hsa-miR-744-3p, hsa-miR-4262, hsa-miR-671-5p, hsa-miR-1539, hsa-miR-6842-5p, hsa-miR-30a-5p, hsa-miR-6845-5p, hsa-miR-548ae-3p, hsa-miR-6870-5p, hsa-miR-4648,
hsa-miR-6847-5p, hsa-miR-122-5p, hsa-miR-3944-5p, hsa-miR-1193, hsa-miR-5007-3p, hsa-miR-6864-3p, hsa-miR-601, hsa-miR-6887-3p, hsa-miR-8069, hsa-miR-181b-5p, hsa-miR-4687-3p, hsa-miR-3926, hsa-miR-3147, hsa-miR-153-3p, hsa-miR-342-5p, hsa-miR-7843-5p, hsa-miR-5011-5p, hsa-miR-4734, hsa-miR-660-3p, hsa-miR-6813-3p, hsa-miR-1277-5p, hsa-miR-519d-3p, hsa-miR-302f, hsa-miR-6728-3p, hsa-miR-5586-5p,
hsa-miR-212-5p, hsa-miR-4749-5p, hsa-miR-1246, hsa-miR-1913, hsa-miR-6792-3p, hsa-miR-5692a, hsa-miR-1202, hsa-miR-320a-3p, hsa-miR-6805-3p, hsa-miR-6789-3p, hsa-miR-513c-5p, hsa-miR-3927-3p, hsa-miR-486-3p, hsa-miR-6129, hsa-miR-6742-5p, hsa-miR-653-3p, hsa-miR-593-5p, hsa-miR-449b-5p, hsa-miR-1827, hsa-miR-3617-3p, hsa-miR-525-5p, hsa-miR-5690, hsa-miR-3167, hsa-miR-4252, hsa-miR-6852-5p,
hsa-miR-6732-5p, hsa-miR-4716-3p, hsa-miR-6875-5p, hsa-miR-4682, hsa-miR-5579-5p, hsa-miR-20b-5p, hsa-miR-6853-3p, hsa-miR-548s, hsa-miR-3938, hsa-miR-128-1-5p, hsa-miR-548ah-5p, hsa-miR-4761-3p, hsa-miR-4779, hsa-miR-532-5p, hsa-miR-6837-5p, hsa-miR-4755-5p, hsa-miR-3148, hsa-miR-4753-3p, hsa-miR-4649-3p, hsa-miR-5685, hsa-miR-5688, hsa-miR-6817-5p, hsa-miR-338-3p, hsa-miR-6757-5p, hsa-miR-3182,
hsa-miR-548bb-3p, hsa-miR-642a-3p, hsa-miR-4471, hsa-miR-6738-5p, hsa-miR-7106-5p, hsa-miR-552-3p, hsa-miR-4704-3p, hsa-let-7a-5p, hsa-miR-488-5p, hsa-miR-5006-3p, hsa-miR-548z, hsa-miR-3130-5p, hsa-miR-30e-5p, hsa-miR-3664-3p, hsa-miR-7153-3p, hsa-miR-200a-3p, hsa-miR-7974, hsa-miR-516a-5p, hsa-miR-4722-5p, hsa-miR-4668-5p, hsa-miR-6127, hsa-miR-6891-3p, hsa-miR-4516, hsa-miR-122b-5p, hsa-miR-4427,
hsa-miR-6872-3p, hsa-miR-4474-3p, hsa-miR-646, hsa-miR-205-3p, hsa-miR-602, hsa-miR-6878-5p, hsa-miR-153-5p, hsa-miR-198, hsa-miR-664b-5p, hsa-miR-3120-5p, hsa-miR-3136-3p, hsa-miR-4472, hsa-miR-558, hsa-miR-625-3p, hsa-miR-1911-5p, hsa-miR-151a-3p, hsa-miR-6832-3p, hsa-miR-514b-5p, hsa-miR-1236-3p, hsa-miR-4635, hsa-miR-199a-5p, hsa-miR-301a-5p, hsa-miR-942-5p, hsa-miR-4680-5p, hsa-miR-6515-5p,
hsa-miR-6764-5p, hsa-miR-3200-3p, hsa-miR-4659a-5p, hsa-miR-513c-3p, hsa-miR-26a-2-3p, hsa-miR-30b-3p, hsa-miR-6843-3p, hsa-miR-4781-3p, hsa-miR-4699-5p, hsa-miR-6512-3p, hsa-miR-4747-3p, hsa-miR-6720-5p, hsa-miR-6844, hsa-miR-519e-5p, hsa-miR-365b-5p, hsa-miR-4302, hsa-miR-6511a-5p, hsa-miR-4297, hsa-miR-562, hsa-miR-181a-5p, hsa-miR-141-5p, hsa-miR-7159-3p, hsa-miR-548aq-3p, hsa-miR-1305, hsa-miR-1304-5p,
hsa-miR-3974, hsa-miR-361-3p, hsa-miR-6751-5p, hsa-miR-4656, hsa-miR-548am-3p, hsa-miR-6846-5p, hsa-miR-645, hsa-miR-663a, hsa-miR-6884-3p, hsa-miR-1267, hsa-miR-29b-2-5p, hsa-miR-33a-5p, hsa-miR-216a-5p, hsa-miR-224-5p, hsa-miR-1206, hsa-miR-4726-3p, hsa-miR-603, hsa-miR-4482-3p, hsa-miR-1275, hsa-miR-4447, hsa-miR-3145-5p, hsa-miR-6516-3p, hsa-miR-1297, hsa-miR-219a-2-3p, hsa-miR-6726-5p,
hsa-miR-6851-5p, hsa-miR-3187-5p, hsa-miR-1247-3p, hsa-miR-5581-5p, hsa-miR-3187-3p, hsa-miR-597-3p, hsa-miR-3664-5p, hsa-miR-4272, hsa-miR-6883-5p, hsa-miR-106b-5p, hsa-miR-5001-3p, hsa-miR-6515-3p, hsa-miR-3943, hsa-miR-6776-5p, hsa-miR-216b-5p, hsa-miR-6787-5p, hsa-miR-18a-3p, hsa-miR-4762-3p, hsa-miR-374b-5p, hsa-miR-371a-5p, hsa-miR-1260b, hsa-miR-421, hsa-miR-3622a-3p, hsa-miR-1249-5p, hsa-miR-1237-3p,
hsa-miR-744-5p, hsa-miR-4446-5p, hsa-miR-7162-5p, hsa-miR-4742-5p, hsa-miR-5697, hsa-miR-3123, hsa-miR-29c-3p, hsa-miR-31-5p, hsa-miR-378g, hsa-miR-147b-3p, hsa-miR-500b-3p, hsa-miR-4295, hsa-miR-302c-3p, hsa-miR-214-3p, hsa-miR-6825-5p, hsa-miR-30c-5p, hsa-miR-296-3p, hsa-miR-4268, hsa-miR-609, hsa-miR-3133, hsa-miR-5186, hsa-miR-3140-5p, hsa-miR-4715-5p, hsa-miR-4723-3p, hsa-miR-6867-5p,
hsa-miR-7110-3p, hsa-miR-3650, hsa-miR-6849-3p, hsa-miR-4769-3p, hsa-miR-761, hsa-miR-3916, hsa-miR-605-5p, hsa-miR-4327, hsa-miR-576-5p, hsa-miR-23c, hsa-miR-340-5p, hsa-miR-638, hsa-miR-4716-5p, hsa-miR-100-5p, hsa-miR-129-5p, hsa-miR-4436b-3p, hsa-miR-593-3p, hsa-miR-203b-3p, hsa-miR-204-3p, hsa-miR-6809-3p, hsa-miR-873-3p, hsa-miR-3913-5p, hsa-miR-3162-3p, hsa-miR-4303, hsa-miR-4443,
hsa-miR-483-5p, hsa-miR-5585-3p, hsa-miR-29b-1-5p, hsa-miR-326, hsa-miR-4701-5p, hsa-miR-4708-3p, hsa-miR-589-5p, hsa-miR-3199, hsa-miR-1225-3p, hsa-miR-5585-5p, hsa-miR-16-5p, hsa-miR-379-5p, hsa-miR-6827-5p, hsa-miR-1302, hsa-miR-1976, hsa-miR-6796-5p, hsa-miR-1250-3p, hsa-miR-4735-5p, hsa-miR-4530, hsa-miR-3919, hsa-miR-615-3p, hsa-let-7g-5p, hsa-miR-1260a, hsa-miR-4755-3p, hsa-miR-3119,
hsa-miR-6797-5p, hsa-miR-4482-5p, hsa-miR-181b-2-3p, hsa-miR-520c-3p, hsa-miR-335-3p, hsa-miR-5683, hsa-miR-148a-3p, hsa-miR-6818-5p, hsa-miR-4478, hsa-miR-3529-5p, hsa-miR-5010-3p, hsa-miR-4425, hsa-miR-6785-5p, hsa-miR-4283, hsa-miR-6506-5p, hsa-miR-604, hsa-miR-155-5p, hsa-miR-6893-5p, hsa-miR-4651, hsa-miR-6744-3p, hsa-miR-6894-5p, hsa-miR-1185-5p, hsa-miR-4709-3p, hsa-miR-6833-5p, hsa-miR-4510,
hsa-miR-3973, hsa-miR-600, hsa-miR-5703, hsa-miR-1184, hsa-miR-33a-3p, hsa-miR-6716-5p, hsa-miR-2114-5p, hsa-miR-449c-5p, hsa-miR-3622a-5p, hsa-miR-6750-3p, hsa-miR-6860, hsa-miR-5002-5p, hsa-miR-5196-3p, hsa-miR-342-3p, hsa-miR-519b-3p, hsa-miR-6845-3p, hsa-miR-6889-5p, hsa-miR-659-3p, hsa-miR-6788-5p, hsa-miR-139-5p, hsa-miR-6747-5p, hsa-miR-4699-3p, hsa-miR-193b-3p, hsa-miR-3622b-3p, hsa-miR-3620-3p,
hsa-miR-183-5p, hsa-miR-4465, hsa-miR-1972, hsa-miR-4428, hsa-miR-610, hsa-miR-4296, hsa-miR-3135b, hsa-miR-130a-5p, hsa-miR-1205, hsa-miR-4518, hsa-miR-4757-5p, hsa-miR-6895-3p, hsa-miR-2277-3p, hsa-miR-4723-5p, hsa-miR-6838-5p, hsa-miR-4468, hsa-miR-4420, hsa-miR-5194, hsa-miR-1291, hsa-miR-759, hsa-miR-1301-3p, hsa-miR-455-3p, hsa-miR-4711-5p, hsa-miR-191-5p, hsa-miR-6878-3p,
hsa-miR-4710, hsa-miR-2467-3p, hsa-miR-6833-3p, hsa-miR-4531, hsa-miR-4746-3p, hsa-miR-6762-5p, hsa-miR-103a-3p, hsa-miR-6768-5p, hsa-miR-6747-3p, hsa-miR-3183, hsa-miR-377-3p, hsa-miR-504-3p, hsa-miR-920, hsa-miR-4525, hsa-miR-7114-3p, hsa-miR-592, hsa-miR-125a-5p, hsa-miR-6881-3p, hsa-miR-149-3p, hsa-miR-3915, hsa-miR-6500-3p, hsa-miR-6762-3p, hsa-miR-6513-5p, hsa-miR-2682-5p, hsa-miR-8063,
hsa-miR-634, hsa-miR-6778-5p, hsa-miR-6803-5p, hsa-miR-98-5p, hsa-miR-4768-3p, hsa-miR-7151-3p, hsa-miR-4298, hsa-miR-4259, hsa-miR-874-3p, hsa-miR-571, hsa-miR-6738-3p, hsa-miR-4760-3p, hsa-miR-3612, hsa-miR-4255, hsa-miR-7703, hsa-miR-4786-5p, hsa-miR-561-5p, hsa-miR-7847-3p, hsa-miR-577, hsa-miR-6766-5p, hsa-miR-7111-5p, hsa-miR-3142, hsa-miR-662, hsa-miR-4511, hsa-miR-1537-3p,
hsa-miR-6873-3p, hsa-miR-1914-3p, hsa-miR-5192, hsa-miR-568, hsa-miR-6773-5p, hsa-miR-8059, hsa-miR-6735-5p, hsa-miR-4632-5p, hsa-miR-5093, hsa-miR-1266-5p, hsa-miR-624-5p, hsa-miR-4676-3p, hsa-miR-6840-3p, hsa-miR-6130, hsa-miR-302b-3p, hsa-miR-373-3p, hsa-miR-548az-5p, hsa-miR-4489, hsa-miR-769-3p, hsa-miR-4795-3p, hsa-miR-4722-3p, hsa-miR-548h-3p, hsa-miR-6883-3p, hsa-miR-6074, hsa-miR-4279,
hsa-miR-296-5p, hsa-miR-340-3p, hsa-miR-3171, hsa-miR-766-5p, hsa-miR-939-3p, hsa-miR-3606-3p, hsa-miR-5589-5p, hsa-miR-5582-3p, hsa-miR-548c-3p, hsa-miR-3130-3p, hsa-miR-4774-3p, hsa-miR-4793-5p, hsa-miR-1910-3p, hsa-miR-1183, hsa-miR-4476, hsa-miR-493-3p, hsa-miR-4706, hsa-miR-4257, hsa-miR-122-3p, hsa-miR-1273h-5p, hsa-miR-548x-3p, hsa-miR-498-5p, hsa-let-7e-5p, hsa-miR-588, hsa-miR-1825,
hsa-miR-186-3p, hsa-miR-128-2-5p, hsa-miR-4744, hsa-miR-3156-3p, hsa-miR-205-5p, hsa-miR-412-3p, hsa-miR-520a-5p, hsa-miR-143-5p, hsa-miR-6801-5p, hsa-miR-520a-3p, hsa-miR-449b-3p, hsa-miR-3614-5p, hsa-miR-15a-5p, hsa-miR-1238-5p, hsa-miR-4265, hsa-miR-6809-5p, hsa-miR-8085, hsa-miR-432-3p, hsa-miR-1303, hsa-miR-708-5p, hsa-miR-6838-3p, hsa-miR-30d-5p, hsa-miR-6879-5p, hsa-miR-3141, hsa-miR-485-5p,
hsa-miR-5189-3p, hsa-miR-6504-3p, hsa-miR-3126-5p, hsa-miR-4294, hsa-miR-637, hsa-miR-1237-5p, hsa-miR-302d-3p, hsa-miR-3170, hsa-miR-548ah-3p, hsa-miR-331-3p, hsa-miR-4452, hsa-miR-1292-3p, hsa-miR-6742-3p, hsa-miR-545-3p, hsa-miR-5571-5p, hsa-miR-5047, hsa-miR-4801, hsa-miR-513b-3p, hsa-miR-7110-5p, hsa-miR-636, hsa-miR-4434, hsa-miR-877-3p, hsa-miR-4306, hsa-miR-4509, hsa-miR-3175,
hsa-miR-3925-5p, hsa-miR-6892-3p, hsa-miR-3675-3p, hsa-miR-3152-5p, hsa-miR-192-5p, hsa-miR-6890-3p, hsa-miR-92a-1-5p, hsa-miR-8062, hsa-miR-6759-5p, hsa-miR-8052, hsa-miR-96-5p, hsa-miR-3714, hsa-miR-301b-3p, hsa-miR-197-3p, hsa-miR-130a-3p, hsa-miR-449a, hsa-miR-6516-5p, hsa-miR-1270, hsa-miR-6778-3p, hsa-miR-204-5p, hsa-miR-3154, hsa-miR-1321, hsa-miR-548a-3p, hsa-miR-302a-3p, hsa-miR-597-5p,
hsa-miR-516b-3p, hsa-miR-34a-3p, hsa-miR-6165, hsa-miR-203a-5p, hsa-miR-215-5p, hsa-miR-3116, hsa-miR-3672, hsa-miR-3124-3p, hsa-miR-4291, hsa-miR-6737-5p, hsa-miR-34b-3p, hsa-miR-3663-5p, hsa-miR-4502, hsa-miR-185-5p, hsa-miR-4796-3p, hsa-miR-648, hsa-miR-938, hsa-miR-548m, hsa-miR-4776-3p, hsa-miR-548ay-3p, hsa-miR-6818-3p, hsa-miR-203a-3p, hsa-miR-7515, hsa-miR-539-3p, hsa-miR-4260,
hsa-miR-6832-5p, hsa-miR-513a-3p, hsa-miR-6769b-3p, hsa-miR-8054, hsa-miR-383-3p, hsa-miR-5189-5p, hsa-miR-4764-5p, hsa-miR-6780b-3p, hsa-miR-195-5p, hsa-miR-190a-3p, hsa-miR-4659b-5p, hsa-miR-362-3p, hsa-miR-6749-3p, hsa-miR-24-3p, hsa-miR-502-5p, hsa-miR-193b-5p, hsa-miR-3652, hsa-miR-6807-5p, hsa-miR-186-5p, hsa-miR-4731-5p, hsa-miR-3180-5p, hsa-miR-4524a-3p, hsa-miR-4639-5p, hsa-miR-4457, hsa-miR-6736-3p,
hsa-miR-7156-3p, hsa-miR-4999-3p, hsa-miR-664a-3p, hsa-miR-152-3p, hsa-miR-873-5p, hsa-miR-142-5p, hsa-miR-4772-5p, hsa-miR-6715b-5p, hsa-miR-140-3p, hsa-miR-922, hsa-miR-146a-3p, hsa-let-7b-5p, hsa-miR-548aj-3p, hsa-miR-6814-5p, hsa-miR-4731-3p, hsa-miR-501-5p, hsa-miR-6772-5p, hsa-miR-142-3p, hsa-miR-6829-3p, hsa-miR-6767-3p, hsa-miR-4763-3p, hsa-miR-7155-3p, hsa-miR-3192-3p, hsa-miR-3646, hsa-miR-6779-5p,
hsa-miR-650, hsa-miR-670-3p, hsa-miR-3922-5p, hsa-miR-192-3p, hsa-miR-3921, hsa-miR-6081, hsa-miR-1227-5p, hsa-miR-1252-3p, hsa-miR-4641, hsa-miR-765, hsa-miR-6072, hsa-miR-1180-5p, hsa-miR-4802-3p, hsa-miR-4778-3p, hsa-miR-4799-5p, hsa-miR-516a-3p, hsa-miR-625-5p, hsa-miR-6508-3p, hsa-miR-6721-5p, hsa-miR-184, hsa-miR-4322, hsa-miR-148b-3p, hsa-miR-665, hsa-miR-367-5p, hsa-miR-4705,
hsa-miR-219b-3p, hsa-miR-5591-5p, hsa-miR-5009-3p, hsa-miR-4752, hsa-miR-6859-5p, hsa-miR-106a-5p, hsa-miR-6886-3p, hsa-miR-7846-3p, hsa-miR-30c-1-3p, hsa-miR-124-3p, hsa-miR-3064-3p, hsa-miR-92b-3p, hsa-miR-4423-5p, hsa-miR-374a-5p, hsa-miR-6771-3p, hsa-miR-149-5p, hsa-miR-548av-5p, hsa-miR-150-3p, hsa-miR-4803, hsa-miR-5689, hsa-miR-4728-5p, hsa-miR-4662a-5p, hsa-miR-608, hsa-miR-520e-3p, hsa-miR-5089-5p,
hsa-miR-3190-3p, hsa-miR-424-5p, hsa-miR-548f-3p, hsa-miR-185-3p, hsa-miR-3122, hsa-miR-504-5p, hsa-miR-4727-5p, hsa-miR-3692-3p, hsa-miR-1253, hsa-miR-6819-5p, hsa-miR-5691, hsa-miR-4739, hsa-miR-616-5p, hsa-miR-20b-3p, hsa-miR-6124, hsa-miR-93-5p, hsa-miR-330-5p, hsa-miR-181c-5p, hsa-miR-548v, hsa-miR-3937, hsa-miR-6777-5p, hsa-miR-7154-3p, hsa-miR-4323, hsa-miR-346, hsa-miR-548ac,
hsa-miR-6134, hsa-miR-5681a, hsa-miR-328-3p, hsa-miR-4650-5p, hsa-miR-188-3p, hsa-miR-93-3p, hsa-miR-6817-3p, hsa-miR-4654, hsa-let-7f-5p, hsa-miR-887-5p, hsa-miR-7845-5p, hsa-miR-134-5p, hsa-miR-548ar-3p, hsa-miR-6783-3p, hsa-miR-30c-2-3p, hsa-miR-6502-3p, hsa-miR-4778-5p, hsa-miR-335-5p, hsa-miR-1295b-3p, hsa-miR-4772-3p, hsa-miR-409-5p, hsa-miR-6808-5p, hsa-miR-4448, hsa-miR-25-3p, hsa-miR-4486,
hsa-miR-363-3p, hsa-miR-483-3p, hsa-miR-410-3p, hsa-miR-6131, hsa-miR-548j-3p, hsa-miR-4308, hsa-miR-877-5p, hsa-miR-651-3p, hsa-miR-216b-3p, hsa-miR-6865-5p, hsa-miR-4797-5p, hsa-miR-202-3p, hsa-miR-6733-5p, hsa-miR-2278, hsa-miR-4664-5p, hsa-miR-136-5p, hsa-miR-3163, hsa-miR-6728-5p, hsa-miR-3179, hsa-miR-1248, hsa-miR-590-3p, hsa-miR-1292-5p, hsa-miR-4435, hsa-miR-647, hsa-miR-561-3p,
hsa-miR-942-3p, hsa-miR-138-2-3p, hsa-miR-6083, hsa-miR-4458, hsa-miR-3928-3p, hsa-miR-6805-5p, hsa-miR-452-3p, hsa-miR-302e, hsa-miR-5698, hsa-miR-7160-5p, hsa-miR-7-2-3p, hsa-miR-875-3p, hsa-miR-4646-5p, hsa-miR-7162-3p, hsa-miR-6758-5p, hsa-miR-1343-3p, hsa-miR-199b-5p, hsa-miR-7854-3p, hsa-miR-1298-5p, hsa-miR-542-3p, hsa-miR-6773-3p, hsa-miR-6752-5p, hsa-miR-3929, hsa-miR-512-3p, hsa-miR-450b-3p,
hsa-miR-6876-5p, hsa-miR-6727-3p, hsa-miR-6812-5p, hsa-miR-642b-3p, hsa-miR-200c-5p, hsa-miR-1278, hsa-miR-6794-5p, hsa-miR-452-5p, hsa-miR-1233-5p, hsa-miR-4697-5p, hsa-miR-3185, hsa-miR-3190-5p, hsa-miR-484, hsa-miR-3153, hsa-miR-92a-2-5p, hsa-miR-130b-3p, hsa-miR-7158-3p, hsa-miR-376c-3p, hsa-miR-548at-3p, hsa-miR-99a-5p, hsa-miR-3689a-3p, hsa-miR-130b-5p, hsa-miR-3914, hsa-miR-875-5p, hsa-miR-3613-3p,
hsa-miR-6772-3p, hsa-miR-4514, hsa-miR-4650-3p, hsa-miR-612, hsa-miR-134-3p, hsa-miR-4487, hsa-miR-34a-5p, hsa-miR-519d-5p, hsa-miR-221-3p, hsa-miR-128-3p, hsa-miR-3912-5p, hsa-miR-21-5p, hsa-miR-3189-3p, hsa-miR-3144-3p, hsa-miR-5197-3p, hsa-miR-17-3p, hsa-miR-4640-5p, hsa-miR-582-5p, hsa-miR-6815-5p, hsa-miR-4455, hsa-let-7i-5p, hsa-miR-15b-5p, hsa-miR-373-5p, hsa-miR-148a-5p, hsa-miR-491-5p,
hsa-miR-4775, hsa-miR-3194-3p, hsa-miR-623, hsa-miR-3149, hsa-miR-7159-5p, hsa-miR-544a, hsa-miR-6731-5p, hsa-miR-372-5p, hsa-miR-619-5p, hsa-miR-301b-5p, hsa-miR-6780a-5p, hsa-miR-1245b-5p, hsa-miR-4644, hsa-miR-6775-3p, hsa-miR-1252-5p, hsa-miR-5588-3p, hsa-miR-550a-3p, hsa-miR-520b-3p, hsa-miR-6802-5p, hsa-miR-1909-3p, hsa-miR-10a-5p, hsa-miR-181b-3p, hsa-miR-511-3p, hsa-miR-490-3p, hsa-miR-1285-3p,
hsa-miR-124-5p, hsa-miR-34b-5p, hsa-miR-372-3p, hsa-miR-4665-5p, hsa-miR-3689c, hsa-miR-3125, hsa-miR-3935, hsa-miR-5008-5p, hsa-miR-3679-5p, hsa-miR-6879-3p, hsa-miR-4433a-3p, hsa-miR-6133, hsa-miR-3666, hsa-miR-23a-3p, hsa-miR-620, hsa-miR-6811-5p, hsa-miR-26a-1-3p, hsa-miR-4769-5p, hsa-miR-1-3p, hsa-miR-4325, hsa-miR-520f-5p, hsa-miR-3689b-3p, hsa-miR-1238-3p, hsa-miR-5100, hsa-miR-301a-3p,
hsa-miR-5572, hsa-miR-17-5p, hsa-miR-6501-5p, hsa-miR-32-5p, hsa-miR-1306-5p, hsa-miR-451b, hsa-miR-548as-3p, hsa-miR-4430, hsa-miR-324-5p, hsa-miR-6851-3p, hsa-miR-20a-5p, hsa-miR-6855-5p, hsa-miR-3529-3p, hsa-miR-515-5p, hsa-miR-454-3p, hsa-miR-876-5p, hsa-miR-5584-5p, hsa-miR-4773, hsa-miR-1288-5p, hsa-miR-6765-3p, hsa-miR-4488, hsa-miR-6791-3p, hsa-miR-329-3p, hsa-miR-3924, hsa-miR-27a-5p,
hsa-miR-3140-3p, hsa-miR-30b-5p, hsa-miR-6716-3p, hsa-miR-299-5p, hsa-let-7d-5p, hsa-miR-2467-5p
